Organism: Arabidopsis thaliana
Source: Gene Ontology annotations
Aspect: biological process
Evidence codes: IDA direct assay; IEA electronic annotation

Genes annotated directly (2):
- CYP79B3 (cytochrome P450, family 79, subfamily B, polypeptide 3): acts upstream of or within, IDA PMID:10681464
- CYP79B2 (cytochrome P450, family 79, subfamily B, polypeptide 2): acts upstream of or within, IDA PMID:10681464

Genes annotated directly: involved in, IEA (5):
- AT1G44542 (Cyclase family protein)
- AT3G55840 (Hs1pro-1 protein)
- AT4G34180 (Cyclase family protein)
- AT4G35220 (Cyclase family protein)
- HSPRO2 (ortholog of sugar beet HS1 PRO-1 2)

GO term: L-tryptophan catabolic process
The chemical reactions and pathways resulting in the breakdown of L-tryptophan.
Identifier: GO:0006569
Synonyms: tryptophan breakdown; tryptophan catabolism; tryptophan degradation
Parent terms: is a amino acid catabolic process; is a aromatic amino acid catabolic process; is a indole-containing compound catabolic process; is a proteinogenic amino acid catabolic process
